# Colon GP2d PDB:200089 GP2d CRC65

Organism: Homo sapiens
Source: Enrichr library ProteomicsDB 2020
Set type: proteins with high abundance in a cell line or tissue by mass spectrometry
Resource: https://www.proteomicsdb.org/

Genes (468):
PSMC6, ATN1, CGREF1, TPPP3, NSUN4, TJP3, MANSC1, NUP155, NR2C2AP, SPINT2, AGMAT, ECHS1, COBL, RNPEP, PDXK, CALML5, ME1, GSPT2, TMTC3, ALDH1L1, SAR1B, ZDHHC20, EHHADH, PPM1L, ABRACL,
DDR1, CCT5, PTK7, TMEM120A, SLC20A2, PNPO, WDR45B, SLC39A6, ATG16L1, PCLO, SLC12A2, TJP2, TIMM13, LLGL2, SGPL1, PADI2, ATP1B3, CD151, FCER1G, MTUS1, BLMH, FEZ2, SLC35B3, SERPINB5, PCBD1,
CCDC6, MBOAT1, MAGI3, UNG, PLXNA2, EPS8L3, DIP2A, FADS3, SCIN, SACK1F, TST, ZFP91, IRF2BP2, DSC2, TRAM1, MYH14, TPPP, HEPH, PSMA5, PDLIM5, TMEM128, LATS1, TNRC18, RPL35, XIRP2,
USP40, ECHDC3, FABP5, FDPS, DGAT1, PYCR1, RTTN, TANC2, AGAP1, PPP1R14C, KIF1C, UACA, GCAT, OLA1, PRR12, P4HA1, PTPRE, RSAD1, ARHGAP39, GIPC2, EPC1, CXADR, IMPA2, ZFAND2B, P2RX4,
SACK1G, HEXIM2, USP54, MMGT1, SLC35F2, LMTK2, GGCX, STAP2, BSPRY, ASS1, MAPK13, DFFB, TBX3, CEP43, TCEA3, KDM6A, SLC9A8, SLC9A1, SELENBP1, EPG5, FHIT, PANK1, SPINT1, MB, RUNDC1,
ARHGAP21, TNRC6C, TXNL1, TSPAN8, PTPN23, PEPD, PHKA1, DNAJC25, TBL2, ARHGAP35, NUDC, CPNE2, DAG1, CLCN3, WDR47, LPCAT3, PLXND1, NUDT5, ACP3, DHX32, SULF2, GGT1, TLE1, KLHL11, ACAA2,
SLC16A3, FAAH, PDXDC1, TRUB1, FPGT, F11R, UBAC2, FAM168A, ZNF773, ARHGAP12, HOOK2, HDHD3, GET1, RPP14, PGLS, TMEM51, TMEM62, DLD, EPHB2, CAMSAP3, VANGL1, NQO2, LZTFL1, ETHE1, RILP,
TGM3, STX3, AXIN1, TACC2, SLC44A2, FARP2, PSMC2, SACK1H, PAPSS2, LPCAT2, LGALS4, TYSND1, GDPD1, GRPEL1, CHPT1, UAP1L1, FAAP100, ECI2, AP2A1, TRERF1, PROM2, PSMB4, KLF5, DDC, ENPP4,
MLXIP, MVP, TRIM65, CD2AP, LYST, WNK2, TRIM29, PDK1, CD81, GAN, BCKDHA, SORBS2, MAP3K6, EPHB4, BKGD, ZNF511, PHC3, SETD5, CDH3, PTGFRN, RPL26, TRIM2, SMPD2, MMAB, TMSB4X,
ARF4, PALD1, DOCK6, LSM1, SLC35A1, LETM1, ACOT11, KIF5B, SNX14, ITGA6, BCOR, EEPD1, SRXN1, RPS6KA1, MCAT, DLG3, ATL2, SREBF2, NHSL3, ADK, GPS2, ZBTB2, GLRX5, TPRG1L, HLCS,
PSMD11, RPS29, CRIP1, RPS27L, CHMP4C, MANBAL, ITGB8, KRT20, GRAMD4, LRRC8E, SORD, EPS8L2, PPP2R1A, ACP1, MAP2K2, EPCAM, ALDH1B1, ERBB3, CNNM4, CYB5A, TMEM41B, VIL1, DSC3, SCAP, IARS2,
RPL6, ATP1A1, STYXL2, CA9, ZNF770, CLIC3, TSLIG3C, RETSAT, PHYH, TRIM36, RAB5C, ANKRD22, MST1R, TTC21B, GOLM1, RAB25, CBFA2T2, EPHB3, DCAKD, PKP3, FHIP1B, NLRP2, HEBP1, ELOVL1, GDA,
IVNS1ABP, FDX1, SAP30L, TRAM2, SH3PXD2A, PSMC5, STARD13, ZNF579, AP3S2, SYPL1, TPCN1, ZNF703, EPHA1, DCTD, MIX23, REST, TTC12, DECR2, GSTP1, TWF1, FDXR, KDM1B, DDAH1, SLC67A1, CSPP1,
VPS35, SLC7A5, MAPK1, CLDN3, CCT3, GSTM3, ATP1B1, SLC35B1, BOLA2B, GOLIM4, STBD1, PPP2R1B, GUK1, AHDC1, ZNF787, DNAJB1, LARP6, FZD7, RNF216, PCSK9, RBP7, PRDX2, ALDOC, POF1B, IVD,
LGALS3, FAM162A, DNAJA2, ARPC3, KLC2, ARHGEF16, TYW5, RBM38, GPR180, IDH1, TECR, THNSL1, NUDT4, KIAA1191, SIK2, PDHA1, ERMP1, TMEM70, BPHL, ACSF2, S100A4, LGALS3BP, GPA33, FBXL6, PSMA1,
ZBTB7B, ADAM15, RAB11FIP1, MTFMT, TMEM184C, CAB39L, PIK3C2B, CCT8, GLB1L2, TMCO4, EBAG9, GSTK1, MVK, SIAE, AP1AR, ABHD6, GDPD3, XXYLT1, NGEF, CHCHD10, KIAA1586, SULT2B1, AIFM2, GYG1, PARP4,
TSC22D1, PDE4D, ALG12, PSMB5, PPP2R2A, UGT8, ALDH4A1, DLAT, COX15, ITGB4, DNM2, MSMO1, SETX, BARD1, PRR15, ARHGAP32, ARVCF, FAIM, DYNC1I1, ST14, RPN1, ANKRD28, CHP1, HEXB, FUT4,
TMEM259, CDH17, NAP1L4, REPIN1, CMTM4, TSTD1, POLI, CDK16, TMED3, HOOK1, POR, PTPN13, EVI5, TMEM38B, CAT, PPAT, PPA1, DPH2, PKIB, DNAJC15, STEAP3, FXYD3, STIM2, OSBP, PRPS2,
TXNDC17, S100A14, CISD1, GPSM2, TAPT1, TPRN, COX16, S100A6, CEACAM6, FBXO11, GALNT12, NQO1, TSPAN1, SDC1, RANBP10, ALDH1A2, SIL1, DMD
